Organism: Rattus norvegicus
Source: Reactome, Enrichment Map gene sets
Note: members projected from human orthologs

Genes (26):
- Gnb1 (G protein subunit beta 1)
- Gng7 (G protein subunit gamma 7)
- Gng5 (G protein subunit gamma 5)
- Kcnj12 (potassium inwardly-rectifying channel, subfamily J, member 12)
- Kcnj16 (potassium inwardly-rectifying channel, subfamily J, member 16)
- Kcnj10 (potassium inwardly-rectifying channel, subfamily J, member 10)
- Gng11 (G protein subunit gamma 11)
- Gng8 (G protein subunit gamma 8)
- Kcnj2 (potassium inwardly-rectifying channel, subfamily J, member 2)
- Kcnj3 (potassium inwardly-rectifying channel, subfamily J, member 3)
- Kcnj15 (potassium inwardly-rectifying channel, subfamily J, member 15)
- Gng3 (G protein subunit gamma 3)
- Gabbr1 (gamma-aminobutyric acid type B receptor subunit 1)
- Kcnj4 (potassium inwardly-rectifying channel, subfamily J, member 4)
- Gnb5 (G protein subunit beta 5)
- Gnb2 (G protein subunit beta 2)
- Gng4 (G protein subunit gamma 4)
- Gnb4 (G protein subunit beta 4)
- Kcnj6 (potassium inwardly-rectifying channel, subfamily J, member 6)
- Gng12 (G protein subunit gamma 12)
- Gabbr2 (gamma-aminobutyric acid type B receptor subunit 2)
- Gng10-ps1 (G protein subunit gamma 10, pseudogene 1)
- Gngt1 (G protein subunit gamma transducin 1)
- Gnb3 (G protein subunit beta 3)
- Kcnj9 (potassium inwardly-rectifying channel, subfamily J, member 9)
- Kcnj5 (potassium inwardly-rectifying channel, subfamily J, member 5)

Pathway: Inhibition of voltage gated Ca2+ channels via Gbeta gamma subunits
Identifier: R-RNO-997272.1
